Drug targets in DrugBank (Homo sapiens), target genes, then the drug

AQP1, SLC16A1, ALPL: Mersalyl
AQP3, ATP1A1: Bisacodyl
AQP3: Sennosides
AR: (2S)-2-hydroxy-2-methyl-N-[4-nitro-3-(trifluoromethyl)phenyl]-3-(pentafluorophenoxy)propanamide
AR: (2S)-N-(4-cyano-3-iodophenyl)-3-(4-cyanophenoxy)-2-hydroxy-2-methylpropanamide
AR: (3AALPHA,4ALPHA,7ALPHA,7AALPHA)- 3A,4,7,7A-TETRAHYDRO-2-(4-NITRO-1-NAPHTHALENYL)-4,7-ETHANO-1H-ISOINDOLE-1,3(2H)-DIONE
AR: (5S,8R,9S,10S,13R,14S,17S)-13-{2-[(3,5-DIFLUOROBENZYL)OXY]ETHYL}-17-HYDROXY-10-METHYLHEXADECAHYDRO-3H-CYCLOPENTA[A]PHENANTHREN-3-ONE
AR: (R)-3-BROMO-2-HYDROXY-2-METHYL-N-[4-NITRO-3-(TRIFLUOROMETHYL)PHENYL]PROPANAMIDE
AR: (R)-Bicalutamide
AR: 1-TERT-BUTYL-3-(2,5-DIMETHYLBENZYL)-1H-PYRAZOLO[3,4-D]PYRIMIDIN-4-AMINE
AR: 1-Testosterone
AR, G6PD: 16-Bromoepiandrosterone
AR: 2-chloro-4-{[(1R,3Z,7S,7aS)-7-hydroxy-1-(trifluoromethyl)tetrahydro-1H-pyrrolo[1,2-c][1,3]oxazol-3-ylidene]amino}-3-methylbenzonitrile
AR: 3-[(4-AMINO-1-TERT-BUTYL-1H-PYRAZOLO[3,4-D]PYRIMIDIN-3-YL)METHYL]PHENOL
AR: 4-[(7R,7AS)-7-HYDROXY-1,3-DIOXOTETRAHYDRO-1H-PYRROLO[1,2-C]IMIDAZOL-2(3H)-YL]-1-NAPHTHONITRILE
AR: 4-{[(1R,2S)-1,2-dihydroxy-2-methyl-3-(4-nitrophenoxy)propyl]amino}-2-(trifluoromethyl)benzonitrile
AR: Andarine
AR: BMS-564929
AR: Bicalutamide
AR: Boldenone
AR: Boldenone undecylenate
AR: Calusterone
AR: Chromanol
AR: Clascoterone
AR: Dimethylcurcumin
AR: Drostanolone
AR: Enzalutamide
AR: Enzalutamide d3
AR: Esculin
AR: Ethylestrenol
AR: GLPG-0492
AR: Galeterone
AR: Ketodarolutamide
AR: LGD-2226
AR: LGD2941
AR: Ligandrol
AR: Luprostiol
AR: MK-0773
AR: Mibolerone
AR: Nandrolone
